Curated Gene Ontology annotations of one organism
Evidence codes: ISS sequence or structural similarity

extracellular region (cellular component, GO:0005576)
- Q89277 (Genome polyprotein): located in, ISS

host cell cytoplasm (cellular component, GO:0030430)
- Q89277: located in, ISS

host cell endoplasmic reticulum membrane (cellular component, GO:0044167)
- Q89277: located in, ISS

host cell nucleus (cellular component, GO:0042025)
- Q89277: located in, ISS

virion membrane (cellular component, GO:0055036)
- Q89277: located in, ISS

Organism: Yellow fever virus strain French neurotropic vaccine
